Kinase: PDK2 (pyruvate dehydrogenase kinase 2)
Species: Homo sapiens
Database: KEA3, BioGRID 2021 library
Content: binding partners from BioGRID

Interacting proteins (20):
- NDUFB1 (NADH:ubiquinone oxidoreductase subunit B1)
- PDK1 (pyruvate dehydrogenase kinase 1)
- STAT5A (signal transducer and activator of transcription 5A)
- COXFA4L2 (cytochrome c oxidase hypoxia associated subunit FA4L2)
- DLAT (dihydrolipoamide S-acetyltransferase)
- CSK (C-terminal Src kinase)
- CKM (creatine kinase, M-type)
- PDHX (pyruvate dehydrogenase complex component X)
- ACAD9 (acyl-CoA dehydrogenase family member 9)
- FOXD4 (forkhead box D4)
- VSIG4 (V-set and immunoglobulin domain containing 4)
- SYT12 (synaptotagmin 12)
- PDK3 (pyruvate dehydrogenase kinase 3)
- PMPCA (peptidase, mitochondrial processing subunit alpha)
- SIRT3 (sirtuin 3)
- ADCK2 (aarF domain containing kinase 2)
- MCL1 (MCL1 apoptosis regulator, BCL2 family member)
- PDK4 (pyruvate dehydrogenase kinase 4)
- FECH (ferrochelatase)
- PDHB (pyruvate dehydrogenase E1 subunit beta)
